Gene set: Muscular Fasciculation
Species: Homo sapiens
Database: Harmonizome dataset DisGeNET Gene-Phenotype Associations
Link: https://www.disgenet.org/browser/0/1/0/C0015644
Set type: phenotype
Association: gene-phenotype associations curated from genetic association studies
Measurement: genetic association by data aggregation from genome-wide association and other genetic association studies

Genes (98):
- DSCAM (DS cell adhesion molecule)
- UCHL1 (ubiquitin C-terminal hydrolase L1)
- SLC25A3 (solute carrier family 25 member 3)
- KLK3 (kallikrein related peptidase 3)
- AIFM1 (apoptosis inducing factor mitochondria associated 1)
- VAPB (VAMP associated protein B and C)
- FEZF2 (FEZ family zinc finger 2)
- NRP1 (neuropilin 1)
- GLRB (glycine receptor beta)
- TBCD (tubulin folding cofactor D)
- TREM2 (triggering receptor expressed on myeloid cells 2)
- SOD1 (superoxide dismutase 1)
- GRN (granulin precursor)
- MATN3 (matrilin 3)
- TMEM106B (transmembrane protein 106B)
- KIF5A (kinesin family member 5A)
- HNRNPA1 (heterogeneous nuclear ribonucleoprotein A1)
- HEXB (hexosaminidase subunit beta)
- KIRREL2 (kirre like nephrin family adhesion molecule 2)
- BCHE (butyrylcholinesterase)
- SQSTM1 (sequestosome 1)
- LRSAM1 (leucine rich repeat and sterile alpha motif containing 1)
- TOE1 (target of EGR1, exonuclease)
- NDN (necdin, MAGE family member)
- KIRREL3 (kirre like nephrin family adhesion molecule 3)
- CNTN4 (contactin 4)
- PRPH (peripherin)
- IGFALS (insulin like growth factor binding protein acid labile subunit)
- FEZ1 (fasciculation and elongation protein zeta 1)
- JAG1 (jagged canonical Notch ligand 1)
- AR (androgen receptor)
- SPG11 (SPG11 vesicle trafficking associated, spatacsin)
- SYNE1 (spectrin repeat containing nuclear envelope protein 1)
- TBK1 (TANK binding kinase 1)
- TFG (trafficking from ER to golgi regulator)
- VCP (valosin containing protein)
- MAGEL2 (MAGE family member L2)
- AMIGO1 (adhesion molecule with Ig like domain 1)
- SCN4A (sodium voltage-gated channel alpha subunit 4)
- AIRE (autoimmune regulator)
- ANO10 (anoctamin 10)
- ANOS1 (anosmin 1)
- MAPT (microtubule associated protein tau)
- PPT1 (palmitoyl-protein thioesterase 1)
- HSPB1 (heat shock protein family B (small) member 1)
- CNTN2 (contactin 2)
- PSEN1 (presenilin 1)
- GLRA1 (glycine receptor alpha 1)
- CEP126 (centrosomal protein 126)
- SLC6A5 (solute carrier family 6 member 5)
- EGFR (epidermal growth factor receptor)
- VRK1 (VRK serine/threonine kinase 1)
- CHMP2B (charged multivesicular body protein 2B)
- SOX10 (SRY-box transcription factor 10)
- L1CAM (L1 cell adhesion molecule)
- HNRNPA2B1 (heterogeneous nuclear ribonucleoprotein A2/B1)
- GPHN (gephyrin)
- CHCHD10 (coiled-coil-helix-coiled-coil-helix domain containing 10)
- ROBO1 (roundabout guidance receptor 1)
- PNPLA2 (patatin like domain 2, triacylglycerol lipase)
- BBS2 (Bardet-Biedl syndrome 2)
- RAP1GAP (RAP1 GTPase activating protein)
- ATAD1 (ATPase family AAA domain containing 1)
- FBXO38 (F-box protein 38)
- ARFGEF2 (ARF guanine nucleotide exchange factor 2)
- GLI3 (GLI family zinc finger 3)
- RYR1 (ryanodine receptor 1)
- VPS13D (vacuolar protein sorting 13 homolog D)
- C9orf72 (C9orf72-SMCR8 complex subunit)
- CACNA1A (calcium voltage-gated channel subunit alpha1 A)
- GLA (galactosidase alpha)
- BCAR1 (BCAR1 scaffold protein, Cas family member)
- BBS4 (Bardet-Biedl syndrome 4)
- SH2B2 (SH2B adaptor protein 2)
- ATXN1 (ataxin 1)
- CYFIP2 (cytoplasmic FMR1 interacting protein 2)
- CSE1L (chromosome segregation 1 like)
- NCAM2 (neural cell adhesion molecule 2)
- HINT1 (histidine triad nucleotide binding protein 1)
- CPLANE1 (ciliogenesis and planar polarity effector complex subunit 1)
- CTNND1 (catenin delta 1)
- EXOSC9 (exosome component 9)
- KIF1C (kinesin family member 1C)
- ATXN2 (ataxin 2)
- ROBO2 (roundabout guidance receptor 2)
- NTN1 (netrin 1)
- KRAS (KRas proto-oncogene, GTPase)
- PSAP (prosaposin)
- TARDBP (TAR DNA binding protein)
- MORC2 (MORC family CW-type zinc finger 2)
- DCTN1 (dynactin subunit 1)
- TRIM46 (tripartite motif containing 46)
- LY6E (lymphocyte antigen 6 family member E)
- NEFH (neurofilament heavy chain)
- FUS (FUS DNA/RNA binding protein)
- SCO2 (synthesis of cytochrome C oxidase 2)
- DISC1 (DISC1 scaffold protein)
- PFN1 (profilin 1)
